INCLUSION BODY MYOPATHY WITH EARLY-ONSET PAGET DISEASE AND FRONTOTEMPORAL DEMENTIA
Homo sapiens, DisGeNET, all sources

UMLS: C1833662
Class: Disease or Syndrome

Score 0.3 or more (3):
VCP HNRNPA1 HNRNPA2B1

Score below 0.1, mostly text-mined (31):
- EIF4G2 (eukaryotic translation initiation factor 4 gamma 2)
- PSMD2 (proteasome 26S subunit ubiquitin receptor, non-ATPase 2)
- CFDP1 (chromatin remodeling protein CFDP1)
- GEMIN4 (gem nuclear organelle associated protein 4)
- TARDBP (TAR DNA binding protein)
- ACTA1 (actin alpha 1, skeletal muscle)
- ALB (albumin)
- APOE (apolipoprotein E)
- APP (amyloid beta precursor protein)
- CTSB (cathepsin B)
- DNAH8 (dynein axonemal heavy chain 8)
- HSPA5 (heat shock protein family A (Hsp70) member 5)
- IGFALS (insulin like growth factor binding protein acid labile subunit)
- LAMP2 (lysosome associated membrane protein 2)
- NF1 (neurofibromin 1)
- NFKB2 (nuclear factor kappa B subunit 2)
- MASP1 (MBL associated serine protease 1)
- SOD1 (superoxide dismutase 1)
- TUBA1A (tubulin alpha 1a)
- SHOC2 (SHOC2 leucine rich repeat scaffold protein)
- AAAS (aladin WD repeat nucleoporin)
- SQSTM1 (sequestosome 1)
- ATG5 (autophagy related 5)
- GNE (glucosamine (UDP-N-acetyl)-2-epimerase/N-acetylmannosamine kinase)
- TUBA1B (tubulin alpha 1b)
- ATG7 (autophagy related 7)
- MOAP1 (modulator of apoptosis 1)
- ZFAND1 (zinc finger AN1-type containing 1)
- NMS (neuromedin S)
- AAA1 (aortic aneurysm, familial abdominal 1)
- ELDR (EGFR long non-coding downstream RNA)
